Organism: Xenopus tropicalis
Source: Gene Ontology annotations
Aspect: biological process
Evidence codes: IBA biological aspect of ancestor; IEA electronic annotation

Genes annotated directly (2):
- fuca1 (alpha-L-fucosidase 1): acts upstream of or within, IEA | involved in, IBA
- fuca2 (alpha-L-fucosidase 2): acts upstream of or within, IEA | involved in, IBA

GO term: fucose metabolic process
The chemical reactions and pathways involving fucose, or 6-deoxygalactose, which has two enantiomers, D-fucose and L-fucose.
Identifier: GO:0006004
Synonyms: fucose metabolism
Parent terms: is a hexose metabolic process
